# establishment of mitotic spindle asymmetry

Organism: Drosophila melanogaster
Source: Gene Ontology annotations
Aspect: biological process
Evidence codes: IDA direct assay; IMP mutant phenotype

The mitotic spindle organization process by which a mitotic spindle becomes asymmetric either in position or structure.

Genes annotated directly (8):
- Elp2 (Elongator complex protein 2): involved in, IDA (part of sensory organ precursor cell division) PMID:36302967
- Elp4 (Elongator complex protein 4): involved in, IDA (part of sensory organ precursor cell division) PMID:36302967
- Elp1 (Elongator complex protein 1): involved in, IDA (part of sensory organ precursor cell division) PMID:36302967
- Klp10A (Kinesin-like protein at 10A): involved in, IMP PMID:26659188
- Elp6 (Elongator complex protein 6): involved in, IDA (part of sensory organ precursor cell division) PMID:36302967
- Elp5 (Elongator complex protein 5): involved in, IDA (part of sensory organ precursor cell division) PMID:36302967
- Patronin (patronin): involved in, IMP PMID:26659188
- Elp3 (Elongator complex protein 3): involved in, IDA (part of sensory organ precursor cell division) PMID:36302967

Identifier: GO:0061867
Parent terms: is a mitotic spindle organization
